Organism: Homo sapiens
Source: Harmonizome dataset COSMIC Cell Line Gene Mutation Profiles
Set type: cell line
Association: gene-cell line associations by mutation of gene in cell line
Measurement: gene mutation by data aggregation

Genes (317):
ABCA3, ABCC10, ACACA, ACTB, ADAMTS19, ADAMTSL2, ADAT2, ADGRA2, ADGRL2, ADRB1, ADRM1, ANKFN1, ANKRD31, ANKRD33, ARID1B, ATG2B, AVIL, BAP1, BBS9, BRD1, CABYR, CACNA1H, CACNG5, CASKIN1, CATSPERD,
CCDC106, CCDC137, CCDC159, CCDC169, CCDC27, CCNT1, CCT7, CD164, CENPE, CENPF, CEP170B, CFAP65, CLCA4, CLCN7, CLDN22, CLPB, COL11A2, COL14A1, COL18A1-AS1, COL1A1, COL5A1, COLEC11, COMT, CSMD3, CSNK1A1L,
CSNK2B, CT47B1, CTNND2, CTRB1, CYP4Z1, DAGLA, DCAF12L2, DCDC2, DDX54, DGKG, DHX8, DIP2C, DIS3L, DLD, DNAH10, DNAH6, DPY19L4, DSCAM, DSCAML1, DUSP12, DUSP7, DVL1, EFCC1, EIF4G1, ELAPOR2,
ENAH, EPAS1, ERC1, EVC2, FANCM, FBXL4, FCGRT, FLG, FLNC, FOLH1, FOXP1, FREM1, GDF3, GFRAL, GIMAP8, GLI2, GLMN, GPAT4, GPCPD1, GTF2IRD1, HECTD2, HEPH, HERC3, HERC4, HERC6,
HMHB1, HPS6, HRNR, HS3ST3B1, HTR3D, IGLL5, IL20, IRX2, ITGAE, ITPRIP, IWS1, JARID2, KCNH8, KDM2B, KDSR, KIAA1671, KIF5B, KIR2DL4, KLF5, KLHL40, KLRB1, KMT2D, KRT71, KRT8, KRTAP10-12,
LAMA5, LLGL2, LPAR3, LPP, LRP5, LRRC39, LRRC7, LRRTM1, LY6H, LYRM4, MAGED2, MAGEF1, MAGT1, MAP3K8, MAP4K4, MAPK8, MARCO, MBTPS1, MFGE8, MGAM, MND1, MPRIP, MRPS11, MUC16, MUC4,
MUS81, MYO1F, MYO3A, NCAPG, NDST2, NDUFV3, NEK10, NETO1, NETO2, NID1, NIPBL, NLRP5, NLRP8, NOLC1, NOTCH4, NR4A2, NT5DC1, NUMA1, OBSL1, OIT3, OPLAH, OR2M3, OR52J3, OR5W2, OR6N1,
OR7A2P, PARP12, PCDHA1, PCDHA10, PCDHA11, PCDHA12, PCDHA13, PCDHA2, PCDHA3, PCDHA4, PCDHA5, PCDHA6, PCDHA7, PCDHA8, PCDHA9, PCDHAC1, PCDHAC2, PCDHB10, PCDHB15, PCDHB3, PCDHGB7, PDGFRA, PEAK1, PF4, PGLYRP3,
PGM2L1, PGR, PHF2, PIAS4, PIGW, PITPNM2, PKD1, PLCH2, POGLUT3, POLD2, PPL, PRR25, PRSS8, PRUNE2, PSKH1, PTRHD1, RAB3GAP1, RAD21L1, RANBP17, RAPGEF4, RASAL1, RBM23, RBMS2, REM1, RFC1,
RGMB, RIPPLY1, RPGR, RYR2, SACS, SAMD13, SAXO2, SBF1, SCLT1, SDK2, SELENBP1, SELP, SEMA3E, SEMA5A, SERINC5, SETD1B, SIPA1L1, SLC17A1, SLC22A12, SLC22A2, SLC26A7, SLC38A4, SLC4A3, SLC4A8, SLC9A4,
SLC9B2, SLITRK3, SLITRK6, SNAPC5, SNU13, SORCS3, SPATA31D1, SPATA31D4, SPECC1, SPON1, SPRYD4, SRCAP, STEAP3, SUV39H1, SYNPO, SYVN1, TAF1, TBKBP1, TCIRG1, TCOF1, TET1, TG, TGM4, THOP1, TMED1,
TMEM132C, TMEM231, TMEM82, TPBG, TPD52, TRAK1, TRIM16, TSC2, TSPAN16, TSPYL5, TTBK2, TTC13, TTN, TTYH1, UBR5, UTRN, VAV2, VCAN, VCX, VHL, VSIG10L, WASHC5, WDR87, WFIKKN1, YIPF3,
ZC3H7B, ZFP2, ZFPM1, ZMYM5, ZNF157, ZNF248, ZNF280D, ZNF284, ZNF335, ZNF439, ZNF479, ZNF501, ZNF570, ZNF667, ZNF7, ZNF827, ZYG11A

Gene list: 769-P
